Elevated expression in Hematopoietic stem cells (cell type)
Homo sapiens, Human Protein Atlas

Genes (310):
- TAOK3: (cell type enhanced, 1069.4 nCPM)
- DCSTAMP: (cell type enhanced, 2.4 nCPM)
- OR2M3: (cell type enhanced, 1.5 nCPM)
- PNMT: (cell type enhanced, 115.0 nCPM)
- TFPI: (cell type enhanced, 510.9 nCPM)
- NCKAP1L: (cell type enhanced, 111.1 nCPM)
- IQGAP2: (cell type enhanced, 1342.6 nCPM)
- CDH7: (cell type enhanced, 109.7 nCPM)
- OR51I2: (cell type enhanced, 4.9 nCPM)
- ALG1L2: (cell type enhanced, 15.0 nCPM)
- MAN1A1: (cell type enhanced, 809.4 nCPM)
- SLC17A9: (cell type enhanced, 20.9 nCPM)
- TRBV28: (cell type enhanced, 1.9 nCPM)
- KHDRBS2: (cell type enhanced, 409.5 nCPM)
- OR2L3: (cell type enhanced, 15.5 nCPM)
- CIITA: (cell type enhanced, 70.4 nCPM)
- OR2AG2: (cell type enhanced, 1.9 nCPM)
- CBX2: (cell type enhanced, 19.9 nCPM)
- FAM117A (family with sequence similarity 117 member A): (cell type enhanced, 207.2 nCPM)
- ELMO1: (cell type enhanced, 4535.4 nCPM)
- P2RY8: (cell type enhanced, 326.1 nCPM)
- AREG: (cell type enhanced, 1321.3 nCPM)
- CYYR1: (cell type enhanced, 71.3 nCPM)
- ANKRD28: (cell type enhanced, 1189.8 nCPM)
- EFCC1: (cell type enhanced, 49.5 nCPM)
- LAPTM4B (lysosomal protein transmembrane 4 beta): (cell type enhanced, 306.2 nCPM)
- OR56B2: (cell type enhanced, 3.9 nCPM)
- CARMIL2: (cell type enhanced, 8.7 nCPM)
- TFEC: (cell type enhanced, 165.9 nCPM)
- LRBA: (cell type enhanced, 1843.4 nCPM)
- LINGO2: (cell type enhanced, 483.3 nCPM)
- DIPK1B: (cell type enhanced, 57.7 nCPM)
- TAL1: (cell type enhanced, 41.7 nCPM)
- TMC8: (cell type enhanced, 81.0 nCPM)
- OR1L8: (cell type enhanced, 3.9 nCPM)
- HOXA5: (cell type enhanced, 1.9 nCPM)
- MLLT3: (cell type enhanced, 596.8 nCPM)
- MEI4: (cell type enhanced, 41.7 nCPM)
- PTGDR2 (prostaglandin D2 receptor 2): (cell type enhanced, 6.3 nCPM)
- CYSLTR1: (cell type enhanced, 46.1 nCPM)
- NPR3: (cell type enhanced, 222.7 nCPM)
- GPR141 (G protein-coupled receptor 141): (cell type enhanced, 3.9 nCPM)
- BAALC: (cell type enhanced, 100.4 nCPM)
- ZNF804B: (cell type enhanced, 395.0 nCPM)
- ZNF521: (cell type enhanced, 282.9 nCPM)
- GLIPR1: (cell type enhanced, 165.0 nCPM)
- TEC: (cell type enhanced, 248.4 nCPM)
- RFTN1: (cell type enhanced, 193.1 nCPM)
- ROBO4: (group enriched, 36.4 nCPM)
- FREM1: (cell type enhanced, 182.0 nCPM)
- MLC1: (cell type enhanced, 30.1 nCPM)
- ENSG00000288053: (cell type enhanced, 1.5 nCPM)
- CHST11: (cell type enhanced, 1239.3 nCPM)
- GAB3: (cell type enhanced, 74.2 nCPM)
- OR2L5: (cell type enhanced, 8.7 nCPM)
- CHRM3 (cholinergic receptor muscarinic 3): (cell type enhanced, 698.7 nCPM)
- OR1B1: (cell type enhanced, 3.9 nCPM)
- C3orf80: (cell type enhanced, 29.6 nCPM)
- NRIP1: (cell type enhanced, 745.8 nCPM)
- P2RY14 (purinergic receptor P2Y14): (cell type enhanced, 316.9 nCPM)
- ITGA9: (cell type enhanced, 610.4 nCPM)
- HIF3A: (cell type enhanced, 315.4 nCPM)
- PIK3R6: (cell type enhanced, 18.9 nCPM)
- AGPS: (cell type enhanced, 1041.8 nCPM)
- SSBP2: (cell type enhanced, 1661.4 nCPM)
- ERICH1: (cell type enhanced, 352.3 nCPM)
- ZNF580: (cell type enhanced, 6.3 nCPM)
- DOCK11: (cell type enhanced, 216.4 nCPM)
- PTGER2: (cell type enhanced, 24.7 nCPM)
- TNRC18: (cell type enhanced, 378.5 nCPM)
- MAP4K2: (cell type enhanced, 45.1 nCPM)
- CD34: (cell type enhanced, 99.0 nCPM)
- CLEC11A: (cell type enhanced, 107.2 nCPM)
- ZNF792: (cell type enhanced, 7.3 nCPM)
- RASAL3: (cell type enhanced, 25.2 nCPM)
- OR2AG1: (cell type enhanced, 2.4 nCPM)
- ENSG00000267740: (cell type enhanced, 6.3 nCPM)
- DYNLT5 (dynein light chain Tctex-type family member 5): (cell type enhanced, 111.1 nCPM)
- MEIS1: (cell type enhanced, 994.7 nCPM)
- SLC22A16: (cell type enhanced, 49.5 nCPM)
- ADGRG6: (cell type enhanced, 229.0 nCPM)
- S100Z: (cell type enhanced, 71.8 nCPM)
- RUNDC3B: (cell type enhanced, 165.9 nCPM)
- ARHGAP4: (cell type enhanced, 32.5 nCPM)
- NEDD4: (cell type enhanced, 180.0 nCPM)
- PARP15: (cell type enhanced, 39.3 nCPM)
- OR14A2: (cell type enhanced, 5.3 nCPM)
- SEPTIN6 (septin 6): (cell type enhanced, 396.4 nCPM)
- CD109: (cell type enhanced, 391.1 nCPM)
- IRGQ (immunity related GTPase Q): (cell type enhanced, 4.9 nCPM)
- ITGA4: (cell type enhanced, 454.2 nCPM)
- EAF2: (cell type enhanced, 119.9 nCPM)
- OR52N2: (cell type enhanced, 1.5 nCPM)
- CLEC9A: (group enriched, 50.0 nCPM)
- ARL11: (cell type enhanced, 17.5 nCPM)
- SLC10A5: (cell type enhanced, 3.9 nCPM)
- PREX2: (cell type enhanced, 380.4 nCPM)
- PTPN7: (cell type enhanced, 54.8 nCPM)
- MSI2: (cell type enhanced, 2363.0 nCPM)
- SLC2A5 (solute carrier family 2 member 5): (cell type enhanced, 48.5 nCPM)
- MBNL1: (cell type enhanced, 2628.0 nCPM)
- PIK3CD: (cell type enhanced, 112.1 nCPM)
- CRHBP: (cell type enriched, 2019.0 nCPM)
- HRH4: (cell type enhanced, 3.4 nCPM)
- STK17B: (cell type enhanced, 525.0 nCPM)
- OR13G1: (group enriched, 2.4 nCPM)
- CYTL1: (cell type enhanced, 93.2 nCPM)
- PRX: (cell type enhanced, 50.5 nCPM)
- F2RL2: (cell type enhanced, 14.6 nCPM)
- GCSAML: (cell type enhanced, 44.6 nCPM)
- GSTM1: (cell type enhanced, 3.9 nCPM)
- UBASH3B: (cell type enhanced, 280.5 nCPM)
- EREG: (cell type enhanced, 947.6 nCPM)
- ZNF804A: (cell type enhanced, 423.6 nCPM)
- ADAM28: (cell type enhanced, 215.9 nCPM)
- RFX8: (cell type enhanced, 19.4 nCPM)
- GYPE: (cell type enhanced, 11.6 nCPM)
- RAB37: (cell type enhanced, 92.2 nCPM)
- ABCC4 (ATP binding cassette subfamily C member 4 (PEL blood group)): (cell type enhanced, 355.2 nCPM)
- FGD5: (cell type enhanced, 50.9 nCPM)
- NKAIN2: (cell type enhanced, 1909.4 nCPM)
- FLT3: (cell type enhanced, 850.1 nCPM)
- TG: (cell type enhanced, 54.3 nCPM)
- GPR174: (cell type enhanced, 9.7 nCPM)
- OR2M4 (olfactory receptor family 2 subfamily M member 4): (cell type enhanced, 1.9 nCPM)
- PRSS57: (cell type enhanced, 190.7 nCPM)
- CD38: (cell type enhanced, 196.5 nCPM)
- CD69: (group enriched, 1802.1 nCPM)
- GSTM2: (cell type enhanced, 75.2 nCPM)
- CRACD: (cell type enhanced, 224.2 nCPM)
- HOXA9: (cell type enhanced, 50.9 nCPM)
- ERG: (cell type enhanced, 724.0 nCPM)
- LMO2: (cell type enhanced, 208.6 nCPM)
- ZC3H12C: (cell type enhanced, 214.5 nCPM)
- HSH2D: (cell type enhanced, 133.0 nCPM)
- EMID1: (cell type enhanced, 86.4 nCPM)
- HMGA2: (cell type enhanced, 427.5 nCPM)
- HOXA3: (cell type enhanced, 43.7 nCPM)
- FAM124B: (cell type enhanced, 62.1 nCPM)
- LPCAT2: (cell type enhanced, 193.6 nCPM)
- CBFA2T3: (cell type enhanced, 100.4 nCPM)
- KCNAB2 (potassium voltage-gated channel subfamily A regulatory beta subunit 2): (cell type enhanced, 115.0 nCPM)
- ADGRE5: (cell type enhanced, 504.1 nCPM)
- PARVG: (cell type enhanced, 51.9 nCPM)
- PRKG2: (cell type enhanced, 524.5 nCPM)
- H2AC15: (cell type enhanced, 29.1 nCPM)
- CRYGD (crystallin gamma D): (cell type enhanced, 11.6 nCPM)
- GIMAP2: (cell type enhanced, 56.3 nCPM)
- TSPAN32: (cell type enhanced, 58.7 nCPM)
- H2BC7: (cell type enhanced, 28.6 nCPM)
- CD37: (cell type enhanced, 199.9 nCPM)
- CEACAM4: (cell type enhanced, 10.7 nCPM)
- HEMGN: (cell type enhanced, 174.2 nCPM)
- OR2AJ1: (cell type enhanced, 2.4 nCPM)
- GATA2: (cell type enhanced, 111.1 nCPM)
- PTGER4: (cell type enhanced, 115.5 nCPM)
- CXorf58: (cell type enhanced, 9.7 nCPM)
- CDADC1: (group enriched, 208.6 nCPM)
- CDK6: (cell type enhanced, 1044.2 nCPM)
- SKAP1: (cell type enhanced, 306.7 nCPM)
- CENPVL3: (cell type enhanced, 1.5 nCPM)
- BMP6: (cell type enhanced, 125.7 nCPM)
- STK32B: (cell type enhanced, 105.8 nCPM)
- MCTP2: (cell type enhanced, 794.3 nCPM)
- MORC1: (cell type enhanced, 247.5 nCPM)
- S1PR4 (sphingosine-1-phosphate receptor 4): (cell type enhanced, 44.2 nCPM)
- IL9R: (cell type enhanced, 1.9 nCPM)
- INSYN2B: (cell type enhanced, 45.6 nCPM)
- RUNX1: (cell type enhanced, 1602.7 nCPM)
- ERFL: (cell type enhanced, 3.9 nCPM)
- H4C5: (cell type enhanced, 36.9 nCPM)
- RNF220: (cell type enhanced, 2462.5 nCPM)
- ALS2: (cell type enhanced, 202.8 nCPM)
- DDX3Y: (cell type enhanced, 270.3 nCPM)
- CCDC175: (cell type enhanced, 89.3 nCPM)
- HHEX: (cell type enhanced, 65.5 nCPM)
- PXT1: (cell type enhanced, 7.8 nCPM)
- PIK3IP1: (cell type enhanced, 116.9 nCPM)
- RHOH: (cell type enhanced, 342.6 nCPM)
- ATP8B4: (cell type enhanced, 1510.5 nCPM)
- WASH6P: (cell type enhanced, 73.3 nCPM)
- KLHL6: (cell type enhanced, 83.5 nCPM)
- ENSG00000282988: (cell type enhanced, 119.4 nCPM)
- IL2RG: (cell type enhanced, 1.9 nCPM)
- OR4D1: (cell type enhanced, 2.4 nCPM)
- ZNRF1: (cell type enhanced, 407.1 nCPM)
- GUCY1B1: (cell type enhanced, 111.1 nCPM)
- ARTN: (cell type enhanced, 5.3 nCPM)
- TBXAS1: (cell type enhanced, 339.2 nCPM)
- GUCY1A1: (cell type enhanced, 538.6 nCPM)
- GPR171: (cell type enhanced, 15.5 nCPM)
- IRGM: (cell type enhanced, 17.5 nCPM)
- EMCN: (cell type enhanced, 128.6 nCPM)
- ZBTB8A (zinc finger and BTB domain containing 8A): (cell type enhanced, 27.2 nCPM)
- GIPC3: (group enriched, 6.3 nCPM)
- ABCB1: (cell type enhanced, 640.0 nCPM)
- H1-3: (cell type enhanced, 185.4 nCPM)
- TRPV2: (cell type enhanced, 21.8 nCPM)
- H4C1: (cell type enhanced, 12.6 nCPM)
- ARHGAP25: (cell type enhanced, 180.0 nCPM)
- AKR1C3: (cell type enhanced, 200.4 nCPM)
- BICRA (BRD4 interacting chromatin remodeling complex associated protein): (cell type enhanced, 1.9 nCPM)
- PRKCH: (cell type enhanced, 491.5 nCPM)
- TMEM44: (cell type enhanced, 43.7 nCPM)
- MED12L: (cell type enhanced, 1036.4 nCPM)
- COL24A1: (cell type enhanced, 328.5 nCPM)
- KCNQ5: (cell type enhanced, 576.4 nCPM)
- AVP: (group enriched, 613.3 nCPM)
- VAV3: (cell type enhanced, 1132.5 nCPM)
- IL12RB2: (cell type enhanced, 104.8 nCPM)
- JAK3: (cell type enhanced, 76.2 nCPM)
- TEX14 (testis expressed 14, intercellular bridge forming factor): (cell type enhanced, 754.5 nCPM)
- GMFG: (cell type enhanced, 286.8 nCPM)
- SLC8A3: (cell type enhanced, 188.3 nCPM)
- RCSD1: (cell type enhanced, 539.1 nCPM)
- INPP4B: (cell type enhanced, 2670.7 nCPM)
- NKX2-3 (NK2 homeobox 3): (cell type enhanced, 13.1 nCPM)
- OR1L6: (cell type enhanced, 1.9 nCPM)
- GOLGA8O: (cell type enhanced, 5.8 nCPM)
- LYL1: (cell type enhanced, 132.0 nCPM)
- SLC9A7 (solute carrier family 9 member A7): (cell type enhanced, 152.8 nCPM)
- FGF16: (cell type enhanced, 1.5 nCPM)
- SOCS2: (cell type enhanced, 164.5 nCPM)
- TAMALIN: (cell type enhanced, 63.6 nCPM)
- CD53: (cell type enhanced, 246.0 nCPM)
- TRIM5 (tripartite motif containing 5): (cell type enhanced, 413.4 nCPM)
- CD244 (CD244 molecule): (cell type enhanced, 34.0 nCPM)
- DNMT3B: (cell type enhanced, 46.6 nCPM)
- IGSF10: (cell type enhanced, 68.4 nCPM)
- BCL11A: (cell type enhanced, 300.8 nCPM)
- OR2L13: (cell type enhanced, 4.4 nCPM)
- SMCO2: (cell type enhanced, 19.4 nCPM)
- ARHGEF6: (cell type enhanced, 148.0 nCPM)
- GSTM5: (cell type enhanced, 90.7 nCPM)
- EGFL7: (cell type enhanced, 184.9 nCPM)
- DOCK2: (cell type enhanced, 309.1 nCPM)
- TMEM163: (cell type enhanced, 269.3 nCPM)
- CALN1: (cell type enhanced, 1502.2 nCPM)
- DGAT2L6: (cell type enhanced, 3.9 nCPM)
- PPM1H: (cell type enhanced, 341.6 nCPM)
- GRAP: (cell type enhanced, 8.2 nCPM)
- CCDC171: (cell type enhanced, 329.0 nCPM)
- TAFA2: (cell type enhanced, 2115.6 nCPM)
- ETV6: (cell type enhanced, 1563.4 nCPM)
- TTC24: (cell type enhanced, 9.2 nCPM)
- HLF: (cell type enhanced, 119.9 nCPM)
- BEND4 (BEN domain containing 4): (cell type enhanced, 18.9 nCPM)
- P2RX1: (cell type enhanced, 117.4 nCPM)
- CTSW: (cell type enhanced, 53.9 nCPM)
- MYB: (cell type enhanced, 280.5 nCPM)
- HTR1F: (cell type enhanced, 3589.7 nCPM)
- DPPA4: (cell type enhanced, 139.7 nCPM)
- PRKACB: (cell type enhanced, 448.3 nCPM)
- HSF5 (heat shock transcription factor 5): (cell type enhanced, 25.2 nCPM)
- DYTN (dystrotelin): (cell type enriched, 201.9 nCPM)
- ATP6V0A2 (ATPase H+ transporting V0 subunit a2): (cell type enhanced, 126.2 nCPM)
- CCDC194: (cell type enhanced, 6.8 nCPM)
- EPGN: (cell type enhanced, 134.4 nCPM)
- ANGPT1: (cell type enhanced, 576.9 nCPM)
- AGAP2: (cell type enhanced, 24.3 nCPM)
- MYCT1: (group enriched, 162.5 nCPM)
- GAPT: (cell type enhanced, 53.4 nCPM)
- HOXA6: (cell type enhanced, 4.4 nCPM)
- ICAM3: (cell type enhanced, 116.9 nCPM)
- TNFAIP3: (cell type enhanced, 984.0 nCPM)
- STARD9: (cell type enhanced, 127.6 nCPM)
- GFI1: (cell type enhanced, 9.7 nCPM)
- TESPA1: (cell type enhanced, 246.0 nCPM)
- SCML2 (Scm polycomb group protein like 2): (cell type enhanced, 77.2 nCPM)
- SNX20: (cell type enhanced, 15.5 nCPM)
- CCND3: (cell type enhanced, 628.8 nCPM)
- SLC39A3: (cell type enhanced, 2.9 nCPM)
- NLRC3: (cell type enhanced, 27.2 nCPM)
- OR14L1: (cell type enhanced, 1.9 nCPM)
- SPN (sialophorin): (cell type enhanced, 2.4 nCPM)
- ST8SIA6: (cell type enhanced, 616.2 nCPM)
- ZFP36L2: (cell type enhanced, 1271.8 nCPM)
- TXK (TXK tyrosine kinase): (cell type enhanced, 198.5 nCPM)
- TRIM22: (cell type enhanced, 153.8 nCPM)
- PRR11: (cell type enhanced, 34.9 nCPM)
- ATP2C1: (cell type enhanced, 497.4 nCPM)
- PPP1CB: (cell type enhanced, 504.6 nCPM)
- GBP4: (cell type enhanced, 55.8 nCPM)
- JAML: (cell type enhanced, 70.4 nCPM)
- CLIC2: (cell type enhanced, 80.1 nCPM)
- ZNF385D: (cell type enhanced, 3544.1 nCPM)
- FLI1: (cell type enhanced, 388.7 nCPM)
- ZNF662: (cell type enhanced, 3.4 nCPM)
- MYLK4: (cell type enhanced, 35.9 nCPM)
- MPL (MPL proto-oncogene, thrombopoietin receptor): (cell type enhanced, 40.3 nCPM)
- ZNF660: (cell type enhanced, 1.9 nCPM)
- PRR16 (proline rich 16): (cell type enhanced, 246.5 nCPM)
- CNST: (cell type enhanced, 359.1 nCPM)
- RAB33A: (cell type enhanced, 11.6 nCPM)
- H2BC8: (cell type enhanced, 22.3 nCPM)
- SULT1C4: (cell type enhanced, 40.8 nCPM)
- PRKCQ: (cell type enhanced, 144.1 nCPM)
- BST2: (cell type enhanced, 307.6 nCPM)
- H4C2: (cell type enhanced, 7.3 nCPM)
- DAPK1: (cell type enhanced, 614.8 nCPM)
- BCR: (cell type enhanced, 261.5 nCPM)
- IKZF1: (cell type enhanced, 476.0 nCPM)
- H2AC11: (cell type enhanced, 33.5 nCPM)
- OR2L2: (cell type enhanced, 7.3 nCPM)
- MSRB3 (methionine sulfoxide reductase B3): (cell type enhanced, 825.8 nCPM)
- LIPT1 (lipoyltransferase 1): (cell type enhanced, 1.5 nCPM)
- TRIM6-TRIM34: (cell type enhanced, 3.4 nCPM)
- IRAK3: (cell type enhanced, 996.6 nCPM)
- TGFBRAP1: (cell type enhanced, 83.9 nCPM)
- LRRC63 (leucine rich repeat containing 63): (cell type enhanced, 31.5 nCPM)
